# PMC5436827-pone.0177832.s001.xlsx-miRNA-up mRNA-down-genesymbol

Organism: Homo sapiens
Source: Enrichr library Rummagene signatures
Set type: gene sets mined from supplementary tables of open-access papers
Resource: https://rummagene.com/

Labelled up (178):
MICAL2, ABTB1, POLK, NRP2, IL11RA, LMTK1, MAP7D1, VAMP5, ARHGEF17, PDE4A, ATP10A, CLDN2, GMPPA, DKK3, DIPK1A, ZMYND11, PFKP, EGR1, BTG1, RBMS3, LRIG3, ADAMTSL1, STIM1, OAZ3, ODF2,
ACTN1, TEX261, ADRA1B, HIPK3, TMEM9B, MYO1B, KLF2, PRKAA1, SMARCA2, TMEM50B, FLNC, BCL3, CAP1, INHBA, ATP8B1, COL1A1, TWF1, ZBTB38, SPAG16, HADHB, BAALC, LYSMD2, ACAN, FBN1, TOR1B,
FBXO8, BAHCC1, ST3GAL5, C5, CPT1A, SCN8A, INHBB, PLP2, FRMD6, SLC39A6, TNIP1, TMUB2, PLAGL1, RRBP1, PAX9, PNRC1, PPARG, RGS3, ASXL1, EGFR, GRIA3, PIGH, NKX2-3, WIPI1, KIF5B,
FOXQ1, WIPF1, CNN1, TNFRSF12A, COL6A3, KCNMA1, PPP2R5B, CKAP4, GATA2, TBC1D10B, ZBTB20, WNT1, ELOVL1, CSNK1D, CLIP1, SCAMP2, PON2, CAMK2D, ZMYND10, CUEDC1, REEP3, HIF1A, STX12, OXSR1, MYH9,
KLHL22, USP47, STARD13, MAP2K3, ACVR1, ITFG1, DLC1, TMEM45A, RUSC2, IRS1, TSPAN31, IRX5, SPRYD3, SBDS, EPHA5, SH3KBP1, ALPK2, LMBRD2, LTBP2, PIK3CA, WDR1, RAB23, CRISPLD2, STK17B, POSTN,
ELK3, SLC16A7, TGFB1I1, DPY19L1, PBK, SLC40A1, CAP2, CD109, CDH11, ITGA5, APCDD1, CAST, SMAD6, APPL2, MYDGF, DHRS3, FAM114A1, ZNFX1, GRIA2, SPOCK1, NDEL1, CTSA, RHOB, PAM, RARG,
SNX17, ARHGAP6, STX5, ZEB2, FOXF2, SPTBN1, JPH2, DOCK10, LHX8, ID3, MRAS, SLC46A3, MLLT6, THBS1, VASN, CROT, RELA, CEP250, ZDHHC1, MAB21L1, FOSL1, PRMT2, CAB39L, PFKFB3, NCOA6,
LRRTM2, ZFPM2, MAP3K12

Study: PMC5436827
